Gene list: hypobranchial
Species: Homo sapiens
Database: Harmonizome dataset TISSUES Text-mining Tissue Protein Expression Evidence Scores
Description: One of a series of deep, paired endochondral bones on the lower part of the gill arch between the ceratobranchials and the basibranchials. May occur on arches 1, 2, 3, 4 and bear dentigerous plates. Salmonidae have only 3 pairs. In Chondrichthyes they are the most ventral paired cartilages. (BRENDA Tissue and Enzyme Source Ontology, BTO_0002156)
Set type: tissue
Association: protein-tissue associations from automated text-mining of biomedical literature
Measurement: association by text-mining

Genes (15):
- FOXN3 (forkhead box N3)
- PAX3 (paired box 3)
- HOXA3 (homeobox A3)
- HOXA2 (homeobox A2)
- EYA1 (EYA transcriptional coactivator and phosphatase 1)
- IMMT (inner membrane mitochondrial protein)
- MYRF (myelin regulatory factor)
- HOXB4 (homeobox B4)
- SIX1 (SIX homeobox 1)
- NEUROD1 (neuronal differentiation 1)
- DLL1 (delta like canonical Notch ligand 1)
- MYOD1 (myogenic differentiation 1)
- G6PD (glucose-6-phosphate dehydrogenase)
- CHAT (choline O-acetyltransferase)
- EDN1 (endothelin 1)
